GO term: negative regulation of SMAD protein signal transduction
Species: Danio rerio
Database: Gene Ontology annotations
Description: Any process that decreases the rate, frequency or extent of the SMAD protein signaling pathway.
Identifier: GO:0060392
Parent terms: is a regulation of SMAD protein signal transduction; is a negative regulation of transmembrane receptor protein serine/threonine kinase signaling pathway; is a negative regulation of intracellular signal transduction
Regulates: negatively regulates SMAD protein signal transduction
Aspect: biological process
Evidence codes: IMP mutant phenotype; IPI physical interaction

Genes annotated directly (2):
- smad6a (SMAD family member 6a): acts upstream of or within, IMP PMID:22247485
- piwil2 (piwi-like RNA-mediated gene silencing 2): acts upstream of or within, IPI with smad4a PMID:20007318
